TEAD3 (Homo sapiens): relations recorded in curated interaction databases

TEAD3 interacts with AMOT (DIP) [PMID 25751139]; AMOTL1 (DIP) [PMID 25751139]; AMOTL2 (DIP) [PMID 25751139]; AP4S1 (IntAct/BioGRID) [PMID 21988832]; AR (IntAct/BioGRID) [PMID 33640491]; BCL7A (IntAct/BioGRID) [PMID 35140242]; CCDC85C (DIP) [PMID 25751139]; CNOT1 (IntAct/BioGRID) [PMID 35140242]; CTBP2 (IntAct/BioGRID/HPRD) [PMID 16189514]; E2F1 (BioGRID) [PMID 12748276]; E2F3 (BioGRID) [PMID 12748276]; FASN (IntAct/BioGRID) [PMID 24366813]; FLOT2 (IntAct/BioGRID) [PMID 35140242]; GTPBP8 (IntAct/BioGRID) [PMID 24366813]; H4C1 (BioGRID) [PMID 30804502]; H4C11 (BioGRID) [PMID 30804502]; H4C12 (BioGRID) [PMID 30804502]; H4C13 (BioGRID) [PMID 30804502]; H4C14 (BioGRID) [PMID 30804502]; H4C15 (BioGRID) [PMID 30804502]; H4C16 (BioGRID) [PMID 30804502]; H4C2 (BioGRID) [PMID 30804502]; H4C3 (BioGRID) [PMID 30804502]; H4C4 (BioGRID) [PMID 30804502]; H4C5 (BioGRID) [PMID 30804502].
TEAD3 interacts with H4C6 (BioGRID) [PMID 30804502]; H4C8 (BioGRID) [PMID 30804502]; H4C9 (BioGRID) [PMID 30804502]; HNF4A (BIND) [PMID 14988562]; HSPA4 (IntAct/BioGRID) [PMID 24366813]; KIFC2 (IntAct/BioGRID) [PMID 21988832]; LATS1 (DIP) [PMID 25751139]; LATS2 (DIP) [PMID 25751139]; LMNA (BioGRID) [PMID 32344865]; MCMBP (IntAct/BioGRID) [PMID 24366813]; MYH7 (HPRD) [PMID 12861002]; PALS1 (IntAct/BioGRID) [PMID 35140242]; PDHA1 (IntAct/BioGRID) [PMID 24366813]; PHB2 (IntAct/BioGRID) [PMID 21988832]; PIDD1 (IntAct/BioGRID) [PMID 21988832]; PPP1CA (DIP) [PMID 25751139]; PRKAA1 (DIP) [PMID 25751139]; PRKAG1 (DIP) [PMID 25751139]; PTPN14 (DIP) [PMID 25751139]; RASSF8 (IntAct/BioGRID) [PMID 35140242]; S100P (BioGRID) [PMID 33961781]; STUB1 (IntAct/BioGRID) [PMID 24366813]; SUMO2 (IntAct/BioGRID) [PMID 21988832]; TEAD1 (DIP) [PMID 25751139]; TEAD2 (DIP) [PMID 25751139].
TEAD3 interacts with TNIK (IntAct) [PMID 17353931]; TP53BP2 (DIP) [PMID 25751139]; TRIM25 (BioGRID) [PMID 29117863]; VGLL1 (IntAct/BioGRID/HPRD) [PMID 10518497, 20211142, 32296183]; VGLL2 (IntAct/BioGRID) [PMID 25416956]; VGLL3 (IntAct/BioGRID) [PMID 32296183]; VGLL4 (IntAct/BioGRID) [PMID 26186194, 28514442, 32296183, 33961781]; WBP2 (DIP) [PMID 25751139]; WWTR1 (IntAct/BioGRID/HPRD) [PMID 16189514, 26186194, 28514442, 31515488, 33961781]; YAP1 (IntAct/DIP/BioGRID/HPRD) [PMID 11358867, 24255178, 24366813, 25751139, 25796446, 26933062 and 3 more]; YWHAE (DIP) [PMID 25751139]; YWHAH (DIP) [PMID 25751139].